Organism: Mus musculus
Source: Gene Ontology annotations
Aspect: molecular function
Evidence codes: IBA biological aspect of ancestor; IEA electronic annotation; ISO sequence orthology; ISS sequence or structural similarity

Genes annotated directly (6):
- Enpep (glutamyl aminopeptidase): enables, ISS; IBA; IEA; ISO
- Metap1 (methionyl aminopeptidase 1): enables, IEA; IBA
- Metap1d (methionyl aminopeptidase type 1D (mitochondrial)): enables, IEA; IBA
- Rnpep (arginyl aminopeptidase (aminopeptidase B)): enables, IBA; ISO; IEA
- Rnpepl1 (arginyl aminopeptidase (aminopeptidase B)-like 1): enables, ISS; IBA; IEA; ISO
- Xpnpep1 (X-prolyl aminopeptidase (aminopeptidase P) 1, soluble): enables, IEA; ISS; ISO

Genes annotated directly: enables, IEA; ISO (4):
Xpnpep3 Mmp16 Mmp14 Lta4h

Genes annotated directly: enables, IBA (6):
- Lnpep (leucyl/cystinyl aminopeptidase)
- Dnpep (aspartyl aminopeptidase)
- Anpep (alanyl aminopeptidase, membrane)
- Npepps (aminopeptidase puromycin sensitive)
- Erap1 (endoplasmic reticulum aminopeptidase 1)
- Trhde (TRH-degrading enzyme)

Genes annotated directly: enables, IEA (5):
- Aopep (aminopeptidase O)
- Lap3 (leucine aminopeptidase 3)
- Metap2 (methionine aminopeptidase 2)
- Pepd (peptidase D)
- Xpnpep2 (X-prolyl aminopeptidase (aminopeptidase P) 2, membrane-bound)

GO term: metalloaminopeptidase activity
Catalysis of the hydrolysis of a single N-terminal amino acid residue from a polypeptide chain by a mechanism in which water acts as a nucleophile, one or two metal ions hold the water molecule in place, and charged amino acid side chains are ligands for the metal ions.
Identifier: GO:0070006
Parent terms: is a aminopeptidase activity; is a metalloexopeptidase activity
